Aster tataricus: curated Gene Ontology annotations
Source: UniProt-GOA
Evidence codes: IDA direct assay

oxidosqualene cyclase activity (molecular function, GO:0031559)
- SHS1 (Shionone synthase): enables, IDA PMID:21377465

triterpenoid biosynthetic process (biological process, GO:0016104)
- SHS1: involved in, IDA PMID:21377465
